# FCAR

Organism: Homo sapiens
Source: Harmonizome dataset Pathway Commons Protein-Protein Interactions
Set type: interacting protein
Association: protein-protein associations from low-throughput or high-throughput protein-protein interaction data
Measurement: association by data aggregation

Fc fragment of IgA receptor. This gene is a member of the immunoglobulin gene superfamily and encodes a receptor for the Fc region of IgA. The receptor is a transmembrane glycoprotein present on the surface of myeloid lineage cells such as neutrophils, monocytes, macrophages, and eosinophils, where it mediates immunologic responses to pathogens. It interacts with IgA-opsonized targets and triggers several immunologic defense processes, including phagocytosis, antibody-dependent cell-mediated cytotoxicity, and stimulation of the release of inflammatory mediators. Multiple alternatively spliced transcript variants encoding different isoforms have been described for this gene. [provided by RefSeq, Jul 2008] (NCBI Entrez Gene Database, 2204)

Genes (7):
- CD79A (CD79a molecule)
- FCGR1A (Fc gamma receptor Ia)
- IGHA1 (immunoglobulin heavy constant alpha 1)
- LYN (LYN proto-oncogene, Src family tyrosine kinase)
- OSCAR (osteoclast associated Ig-like receptor)
- PILRA (paired immunoglobin like type 2 receptor alpha)
- PPP2CA (protein phosphatase 2 catalytic subunit alpha)

Link: http://www.ncbi.nlm.nih.gov/gene/2204
